Compound: fedratinib
Species: Homo sapiens
Database: DrugCentral

Targets (275):
- AAK1 (AP2 associated kinase 1): pKd 7.46; kinase
- ABL1: pKd 7.4; kinase
- ABL2: pKd 6.24; kinase
- ACVR1: pKd 6.82; kinase
- ACVR1B: pKd 5.17; kinase
- ACVRL1: pKd 5.62; kinase
- ALK: pKd 6.19; kinase
- ANKK1: pKd 5.37; kinase
- AURKA: pKd 5.36; kinase
- AURKB (aurora kinase B): pKd 6.31; kinase
- AURKC: pKd 6.46; kinase
- AXL: pKd 6.8; kinase
- BLK: pKd 6.19; kinase
- BMP2K: pKd 7.5; kinase
- BMPR1B (bone morphogenetic protein receptor type 1B): pKd 6.39; kinase
- BMPR2: pKd 5.54; kinase
- BMX: pKd 5.92; kinase
- BRAF: pKd 5.03; kinase
- BRD4: pKd 6.79; unclassified
- BRDT: pIC50 6.47; unclassified
- BTK: pKd 6.07; kinase
- CAMK1: pKd 5.8; kinase
- CAMK1D (calcium/calmodulin dependent protein kinase ID): pKd 6.34; kinase
- CAMK1G: pKd 5.5; kinase
- CAMK2A: pKd 6.52; kinase
- CAMK2B: pKd 5.17; kinase
- CAMK2D: pKd 6.23; kinase
- CAMK2G: pKd 6.27; kinase
- CAMKK1: pKd 5.75; kinase
- CAMKK2: pKd 5.4; kinase
- CASK: pKd 5.55; kinase
- CDK14: pKd 5.58; kinase
- CDK15: pKd 5.07; kinase
- CDK16: pKd 5.51; kinase
- CDK17: pKd 6.46; kinase
- CDK18: pKd 5.57; kinase
- CDK4: pKd 6.06; kinase
- CDK7: pKd 6.92; kinase
- CDK9: pKd 5.06; kinase
- CDKL2: pKd 5.89; kinase
- CDKL5: pKd 5.14; kinase
- CHEK1: pKd 5.42; kinase
- CHUK (component of inhibitor of nuclear factor kappa B kinase complex): pKd 6.08; kinase
- CILK1: pKd 5.72; kinase
- CIT: pKd 6.85; kinase
- CLK1: pKd 5.6; kinase
- CLK2: pKd 5.64; kinase
- CLK4: pKd 5.7; kinase
- COQ8A: pKd 5.16; kinase
- COQ8B: pKd 6.52; kinase
- CSF1R: pKd 6.21; kinase
- CSK: pKd 5.23; kinase
- CSNK2A1 (casein kinase 2 alpha 1): pKd 6.04; kinase
- CSNK2A2: pKd 6.92; kinase
- DAPK1: pKd 7.8; kinase
- DAPK2: pKd 7.54; kinase
- DAPK3: pKd 8.92; kinase
- DCLK1 (doublecortin like kinase 1): pKd 6.72; kinase
- DCLK2: pKd 6.06; kinase
- DCLK3: pKd 7.89; kinase
- DDR1: pKd 5.72; kinase
- DDR2: pKd 6.02; kinase
- DMPK: pKd 6; kinase
- DSTYK: pKd 5.77; kinase
- DYRK1B: pKd 5.02; kinase
- EGFR: pKd 6.24; kinase
- EIF2AK1: pKd 6; kinase
- EIF2AK2: pKd 5.96; kinase
- EIF2AK4: pKd 7; kinase
- EPHA1: pKd 6.14; kinase
- EPHA2: pKd 5.36; kinase
- EPHA3 (EPH receptor A3): pKd 5.15; kinase
- EPHA4: pKd 5.4; kinase
- EPHA6: pKd 5.41; kinase
- EPHA7: pKd 5.19; kinase
- EPHA8 (EPH receptor A8): pKd 5.11; kinase
- EPHB1 (EPH receptor B1): pKd 5.77; kinase
- EPHB2: pKd 5.41; kinase
- EPHB4 (EPH receptor B4): pKd 5.68; kinase
- EPHB6: pKd 6.52; kinase
- ERBB4: pKd 5.7; kinase
- ERN1: pKd 5.92; kinase
- FER: pKd 5.96; kinase
- FES: pKd 6.28; kinase
- FGFR1: pKd 6.55; kinase
- FGFR2: pKd 6.33; kinase
- FGFR3 (fibroblast growth factor receptor 3): pKd 6.44; kinase
- FGFR4: pKd 5.7; kinase
- FGR: pKd 7.09; kinase
- FLT1: pKd 5.37; kinase
- FLT3: inhibitor; mechanism of action; pIC50 7.82; kinase
- FLT4: pKd 5.7; kinase
- FRK: pKd 6.7; kinase
- FYN: pKd 7.42; kinase
- GAK: pKd 8.96; kinase
- GRK4: pKd 6.77; kinase
- GRK7: pKd 5.58; kinase
- HCK: pKd 5.68; kinase
- HIPK1: pKd 6.07; kinase
- HIPK2: pKd 6; kinase
- HIPK3: pKd 5.89; kinase
- HIPK4: pKd 6.66; kinase
- IGF1R: pKd 5.66; kinase
- IKBKB: pKd 6.44; kinase
- IKBKE: pKd 6.44; kinase
- INSR: pKd 6.07; kinase
- INSRR: pKd 5.8; kinase
- IRAK1 (interleukin 1 receptor associated kinase 1): pKd 6.66; kinase
- IRAK3: pKd 6.92; kinase
- IRAK4 (interleukin 1 receptor associated kinase 4): pKd 5.92; kinase
- ITK: pKd 6.31; kinase
- JAK1: inhibitor; pIC50 6.97; kinase
- JAK2: inhibitor; mechanism of action; pIC50 8.52; kinase
- JAK3: inhibitor; pIC50 5.99; kinase
- KDR: pKd 5.28; kinase
- KIT: pKd 7.34; kinase
- LATS2: pKd 5.1; kinase
- LCK (LCK proto-oncogene, Src family tyrosine kinase): pKd 7.14; kinase
- LIMK1: pKd 6.03; kinase
- LIMK2: pKd 5.1; kinase
- LRRK2 (leucine rich repeat kinase 2): pKd 6.06; kinase
- LTK: pKd 5.2; kinase
- LYN (LYN proto-oncogene, Src family tyrosine kinase): pKd 6.3; kinase
- MAP2K1: pKd 5.29; kinase
- MAP2K2: pKd 5.51; kinase
- MAP2K3: pKd 5.46; kinase
- MAP2K4: pKd 5; kinase
- MAP2K5: pKd 6.44; kinase
- MAP3K10: pKd 5.16; kinase
- MAP3K11: pKd 5.51; kinase
- MAP3K12 (mitogen-activated protein kinase kinase kinase 12): pKd 5.2; kinase
- MAP3K13: pKd 6.23; kinase
- MAP3K19: pKd 7.72; kinase
- MAP3K2: pKd 6.24; kinase
- MAP3K20: pKd 6.19; kinase
- MAP3K3: pKd 5.89; kinase
- MAP3K4: pKd 5.39; kinase
- MAP3K7: pKd 5.51; kinase
- MAP3K9: pKd 5.5; kinase
- MAP4K1: pKd 5.89; kinase
- MAP4K2: pKd 5.68; kinase
- MAP4K3: pKd 5.75; kinase
- MAPK10: pKd 6.7; kinase
- MAPK15: pKd 6.29; kinase
- MAPK6: pKd 5.92; kinase
- MAPK7: pKd 7.18; kinase
- MAPK8 (mitogen-activated protein kinase 8): pKd 6.58; kinase
- MAPK9 (mitogen-activated protein kinase 9): pKd 6.62; kinase
- MARK1: pKd 6.16; kinase
- MARK2: pKd 5.51; kinase
- MARK3: pKd 6.52; kinase
- MARK4 (microtubule affinity regulating kinase 4): pKd 6.01; kinase
- MATK (megakaryocyte-associated tyrosine kinase): pKd 5.77; kinase
- MELK: pKd 5.58; kinase
- MERTK: pKd 6.09; kinase
- MET: pKd 5.36; kinase
- MINK1: pKd 5.05; kinase
- MKNK1: pKd 5.14; kinase
- MKNK2: pKd 6.42; kinase
- MUSK: pKd 6.1; kinase
- MYLK: pKd 6.28; kinase
- MYLK2: pKd 5.52; kinase
- MYLK3: pKd 5.01; kinase
- MYLK4: pKd 6.89; kinase
- NEK1: pKd 5.47; kinase
- NEK11: pKd 5.92; kinase
- NEK2: pKd 5.77; kinase
- NEK3: pKd 6.19; kinase
- NEK4: pKd 5.8; kinase
- NEK5: pKd 6.24; kinase
- NEK6: pKd 6.92; kinase
- NEK7: pKd 6.8; kinase
- NEK9: pKd 6.82; kinase
- NIM1K: pKd 5.36; kinase
- NTRK1: pKd 6.08; kinase
- NTRK2: pKd 5.51; kinase
- NTRK3: pKd 5.07; kinase
- NUAK1: pKd 7.47; kinase
- NUAK2 (NUAK family kinase 2): pKd 7.31; kinase
- PAK1: pKd 5.51; kinase
- PAK2: pKd 5.22; kinase
- PAK4: pKd 5.42; kinase
- PAK5: pKd 5.92; kinase
- PAK6: pKd 5.16; kinase
- PDGFRA: pKd 5.57; kinase
- PDGFRB: pKd 7.35; kinase
- PHKG1: pKd 6.48; kinase
- PHKG2: pKd 5.8; kinase
- PI4KB: pKd 5.77; kinase
- PIK3CA: pKd 5.41; kinase
- PIK3CG (phosphatidylinositol-4,5-bisphosphate 3-kinase catalytic subunit gamma): pKd 5.12; kinase
- PIP4K2B: pKd 6.8; kinase
- PIP4K2C: pKd 5.39; kinase
- PIP5K1A: pKd 7.18; kinase
- PKN1: pKd 5.96; kinase
- PLK1: pKd 6.55; kinase
- PLK2: pKd 5.62; kinase
- PLK3: pKd 5.8; kinase
- PLK4: pKd 7.02; kinase
- PRKAA1: pKd 5.62; kinase
- PRKAA2: pKd 5.33; kinase
- PRKCE: pKd 5.09; kinase
- PRKD3: pKd 5.02; kinase
- PRKG1: pKd 5.42; kinase
- PRKG2: pKd 5.8; kinase
- PRP4K: pKd 6.41; kinase
- PTK2: pKd 7.38; kinase
- PTK2B: pKd 6.66; kinase
- PTK6: pKd 5.92; kinase
- RET: pIC50 7.32; kinase
- RIOK1: pKd 7; kinase
- RIOK2: pKd 5.58; kinase
- RIOK3: pKd 7.04; kinase
- RIPK1 (receptor interacting serine/threonine kinase 1): pKd 5.28; kinase
- RIPK2: pKd 5.21; kinase
- RIPK4: pKd 5.01; kinase
- ROCK1: pKd 5.68; kinase
- ROCK2: pKd 5.66; kinase
- ROS1 (ROS proto-oncogene 1, receptor tyrosine kinase): pKd 6.22; kinase
- RPS6KA1: pKd 6.38; kinase
- RPS6KA2: pKd 5.64; kinase
- RPS6KA3: pKd 5.09; kinase
- RPS6KA4: pKd 6.85; kinase
- RPS6KA5 (ribosomal protein S6 kinase A5): pKd 5.66; kinase
- RPS6KA6: pKd 6.44; kinase
- RPS6KB1: pKd 5.7; kinase
- SBK1: pKd 6.1; kinase
- SBK3: pKd 5.54; kinase
- SGK3: pKd 5.6; kinase
- SIK1: pKd 7.41; kinase
- SIK2: pKd 7.01; kinase
- SIK3: pKd 5.72; kinase
- SLK: pKd 6.17; kinase
- SNRK: pKd 6.64; kinase
- SRC: pKd 7.12; kinase
- SRMS: pKd 5.3; kinase
- SRPK1: pKd 6.8; kinase
- SRPK2: pKd 7; kinase
- SRPK3: pKd 6.77; kinase
- STK10: pKd 5.54; kinase
- STK11: pKd 6.51; kinase
- STK16: pKd 8.18; kinase
- STK17A: pKd 6.21; kinase
- STK17B: pKd 7.35; kinase
- STK25: pKd 5.14; kinase
- STK26: pKd 5.12; kinase
- STK33: pKd 6.66; kinase
- STK36: pKd 6.06; kinase
- STK38: pKd 5.24; kinase
- STK39: pKd 5.8; kinase
- SYK: pKd 5.57; kinase
- TAOK1 (TAO kinase 1): pKd 5.89; kinase
- TAOK2: pKd 6.12; kinase
- TAOK3: pKd 5.72; kinase
- TBK1: pKd 7.04; kinase
- TEK: pKd 5.72; kinase
- TESK1: pKd 5.5; kinase
- TGFBR2: pKd 5.96; kinase
- TIE1: pKd 6.16; kinase
- TLK1 (tousled like kinase 1): pKd 5.89; kinase
- TLK2: pKd 5.7; kinase
- TNK1: pKd 6.44; kinase
- TNK2: pKd 7.19; kinase
- TNNI3K (TNNI3 interacting kinase): pKd 5.75; kinase
- TSSK1B: pKd 5.89; kinase
- TTK (TTK protein kinase): pKd 6.35; kinase
- TXK: pKd 5.82; kinase
- TYK2: inhibitor; pIC50 6.39; kinase
- ULK1: pKd 6.57; kinase
- ULK2 (unc-51 like autophagy activating kinase 2): pKd 7.1; kinase
- ULK3: pKd 6.54; kinase
- WEE1: pKd 6.41; kinase
- WEE2: pKd 5.22; kinase
- YES1: pKd 6.92; kinase
- ZAP70: pKd 5.42; kinase
